Deltamys kempi: curated Gene Ontology annotations
Source: UniProt-GOA
Evidence codes: ISS sequence or structural similarity

mitochondrial inner membrane (cellular component, GO:0005743)
- MT-CYB (Cytochrome b): located in, ISS
